Set: PMC4234693 F4
Species: Homo sapiens
Database: Enrichr library PFOCR Pathways 2023
Study: PMC4234693
Set type: genes read from a pathway figure of a published paper
Resource: https://pfocr.wikipathways.org/

Genes (10):
APC AR GSK3B MMP1 MMP13 MMP1A MMP3 MMP9 RUNX2 SOX9
